Compound: Go 6983
Species: Homo sapiens
Database: DSigDB
Evidence: kinase inhibitor profiling, RBC panel

Targets (12):
- GSK3A (glycogen synthase kinase 3 alpha): 14.04% of control activity at 0.5uM
- PIM1 (Pim-1 proto-oncogene, serine/threonine kinase): 11.63% of control activity at 0.5uM
- PIM3 (Pim-3 proto-oncogene, serine/threonine kinase): 5.01% of control activity at 0.5uM
- PRKCA (protein kinase C alpha): 3.14% of control activity at 0.5uM
- PRKCB (protein kinase C beta): 14.25% of control activity at 0.5uM
- PRKCD (protein kinase C delta): 1.67% of control activity at 0.5uM
- PRKCE (protein kinase C epsilon): 14.64% of control activity at 0.5uM
- PRKCH (protein kinase C eta): 6.85% of control activity at 0.5uM
- PRKCQ (protein kinase C theta): 4.5% of control activity at 0.5uM
- RPS6KA2 (ribosomal protein S6 kinase A2): 5.46% of control activity at 0.5uM
- RPS6KA3 (ribosomal protein S6 kinase A3): 6.55% of control activity at 0.5uM
- RPS6KA6 (ribosomal protein S6 kinase A6): 4.52% of control activity at 0.5uM
